Organism: Mus musculus
Source: Mouse Genome Informatics, Mammalian Phenotype annotations of single-gene genotypes

Genes whose perturbation gives this phenotype (13):
- Ace2 (angiotensin converting enzyme 2): Ace2<tm1Pngr>/Ace2<tm1Pngr> PMID:16001071; Ace2<tm1Pngr>/Y PMID:16001071
- Adm2 (adrenomedullin 2): Adm2<em1Zhan>/Adm2<em1Zhan> PMID:29980671
- Adprs (ADP-ribosylserine hydrolase): Adprs<tm1.2Jlms>/Adprs<tm1.2Jlms> PMID:30830864
- BC028528 (cDNA sequence BC028528): BC028528<tm1.1Smoc>/BC028528<tm1.1Smoc> PMID:29999589
- Cand1 (cullin associated and neddylation disassociated 1): Cand1<em1Zpan>/Cand1<+> PMID:35661710
- Crp (C-reactive protein, pentraxin-related): Crp<em1Wuy>/Crp<em1Wuy> PMID:34536564
- F9 (coagulation factor IX): F9<em1Dlli>/Y PMID:26964564; F9<em3Dlli>/Y PMID:26964564
- Il13ra2 (interleukin 13 receptor, alpha 2): Il13ra2<tm1Gru>/Il13ra2<tm1Gru> PMID:27629921
- Rab26 (RAB26, member RAS oncogene family): Rab26<em1Guwa>/Rab26<em1Guwa> PMID:29965781
- Sprr2f (small proline-rich protein 2F): Sprr2f<em1Jadb>/Sprr2f<em1Jadb> PMID:33017192
- Swhtr: Swhtr<tm1.1Phg>/Swhtr<tm1.1Phg> PMID:37919291
- Tmem106a (transmembrane protein 106A): Tmem106a<em1Cheyy>/Tmem106a<em1Cheyy> PMID:33006758
- Tmem219 (transmembrane protein 219): Tmem219<tm1(KOMP)Vlcg>/Tmem219<tm1(KOMP)Vlcg> PMID:27629921

Phenotype: abnormal susceptibility to injury induced morbidity/mortality
differences from the expected moribund state caused by trauma, especially that by physical means
Identifier: MP:0020344
Synonyms: abnormal resistance to injury induced morbidity/mortality; abnormal sensitivity to injury induced morbidity/mortality
Parent terms: is a abnormal induced morbidity/mortality; is a abnormal response to injury
